# Aprindine

Organism: Homo sapiens
Source: Enrichr library IDG Drug Targets 2022
Set type: protein targets of a drug or compound
Resource: https://drugcentral.org/

Genes (9):
- KCNH2 (potassium voltage-gated channel subfamily H member 2)
- SCN5A (sodium voltage-gated channel alpha subunit 5)
- CALM2 (calmodulin 2)
- SLC8A1 (solute carrier family 8 member A1)
- PSMA1 (proteasome 20S subunit alpha 1)
- HCN4 (hyperpolarization activated cyclic nucleotide gated potassium channel 4)
- CYP2D6 (cytochrome P450 family 2 subfamily D member 6 (gene/pseudogene))
- CALM1 (calmodulin 1)
- CALM3 (calmodulin 3)
